Organism: Homo sapiens
Source: Enrichr library BioPlex 2017
Set type: proteins that physically interact with the named protein or belong to its complex
Resource: http://bioplex.hms.harvard.edu/

Genes (12):
- CDC50B (cell division cycle 50 P4-ATPase accessory subunit B)
- FAM234B (family with sequence similarity 234 member B)
- GAA (alpha glucosidase)
- IL13RA2 (interleukin 13 receptor subunit alpha 2)
- IL27RA (interleukin 27 receptor subunit alpha)
- MME (membrane metalloendopeptidase)
- MMP10 (matrix metallopeptidase 10)
- PTCH1 (patched 1)
- TCTN2 (tectonic family member 2)
- TMPRSS11B (transmembrane serine protease 11B)
- TNF (tumor necrosis factor)
- TSPAN5 (tetraspanin 5)

Gene list: B4GALT1
